Organism: Saccharomyces cerevisiae S288C
Source: Saccharomyces Genome Database phenotype annotations

Genes whose perturbation gives this phenotype (17):
- CCR4 (CCR4-NOT core exoribonuclease subunit CCR4): null, classical genetics, raffinose (2%) PMID:12395202
- CTR9 (Ctr9p): null, classical genetics, raffinose (2%) PMID:12395202
- EUG1 (protein disulfide isomerase EUG1): null, competitive growth, mutant displays reduced fitness during competitive growth in a chemostat under anaerobic conditions PMID:17322208
- GPD2 (glycerol-3-phosphate dehydrogenase (NAD(+)) GPD2): null, classical genetics, defined minimal medium PMID:9171333
- HPR1 (Hpr1p): null, classical genetics, raffinose (2%) PMID:12395202
- INA1 (Ina1p): null, competitive growth, mutant displays reduced fitness during competitive growth in a chemostat under anaerobic conditions PMID:17322208
- IZH2 (PAQR-type receptor): null, competitive growth, mutant displays reduced fitness during competitive growth in a chemostat under anaerobic conditions PMID:17322208
- NCP1 (NADPH--hemoprotein reductase): repressible, classical genetics PMID:16061773
- OSM1 (fumarate reductase): null, classical genetics PMID:9711846
- PAF1 (Paf1p): null, classical genetics, raffinose (2%) PMID:12395202
- PLB2 (lysophospholipase): null, competitive growth, mutant displays reduced fitness during competitive growth in a chemostat under anaerobic conditions PMID:17322208
- POS5 (NADH kinase): null, classical genetics PMID:12727869
- RPB9 (DNA-directed RNA polymerase II core subunit RPB9): null, classical genetics, raffinose (2%) PMID:12395202
- RTF1 (RNA polymerase-associated protein): null, classical genetics, raffinose (2%) PMID:12395202
- SRB5 (Srb5p): null, classical genetics, raffinose (2%) PMID:12395202
- TSA1 (thioredoxin peroxidase TSA1): null, classical genetics PMID:10681558
- YOR012W (uncharacterized protein): null, competitive growth, mutant displays reduced fitness during competitive growth in a chemostat under anaerobic conditions PMID:17322208

Phenotype: anaerobic growth: decreased rate
Growth in the absence of oxygen.
